# ephrin receptor signaling pathway (GO:0048013)

Organism: Caenorhabditis elegans
Source: WormEnrichr library Coexpression Predicted GO Biological Process 2018
Set type: genes predicted for the term from their co-expression with genes already linked to it

Genes (200):
syd-2, zoo-1, pag-3, mbk-2, ver-3, smp-1, hmg-1.1, let-60, col-121, F14B4.1, C56E6.2, sdn-1, unc-115, nsy-4, snf-1, rho-1, dpy-17, sec-61.G, dyb-1, mel-11, ceh-27, ebp-1, egl-27, elt-6, coh-1,
B0198.3, magi-1, cog-1, ddr-1, sax-3, cdh-4, cfz-2, plx-2, sup-26, unc-3, ajm-1, ced-11, unc-129, sor-1, ttx-1, afd-1, pha-4, fmi-1, ceh-43, cwn-1, tsp-21, rab-28, hst-3.2, gldi-4, spc-1,
ceh-30, hmp-1, dep-1, W03F9.4, ergi-1, egl-30, elks-1, unc-40, unc-73, sdpn-1, sox-2, exc-4, nab-1, aat-3, ina-1, cdc-25.2, lgl-1, aps-2, zfp-1, lgg-1, unc-44, ceh-36, cav-1, dpy-27, cdh-3,
tbc-13, sma-1, unc-6, aqp-2, elt-1, rabr-1, set-16, unc-50, hlh-14, chd-3, mps-2, lim-7, skr-1, col-76, mlc-5, ham-2, pop-1, clec-78, vab-3, apl-1, zag-1, let-526, C29F7.3, tam-1, cbp-1,
kal-1, madd-2, lrch-1, atf-2, hbl-1, cnt-2, ceh-48, ast-1, ceh-32, eya-1, mab-5, ceh-37, cki-1, cwn-2, Y67D8C.9, mig-2, apb-1, pros-1, syg-2, unc-84, nono-1, dlg-1, ags-3, pat-3, F47G4.4,
jmjd-3.1, src-1, sup-37, W05B10.4, C56G2.4, unc-86, grdn-1, crb-1, sqt-3, lin-17, daf-19, ebax-1, tbx-2, ldb-1, chw-1, ptp-3, hlb-1, mls-2, ceh-34, vab-23, syd-1, ftt-2, syg-1, lin-11, hmr-1,
jac-1, mec-8, mig-10, cst-1, vab-9, klp-20, unc-130, daf-1, tol-1, lat-1, unc-5, lit-1, mig-1, rab-11.1, ceh-6, toca-1, dgn-1, mig-13, rhgf-2, his-71, rap-2, dyf-19, lam-1, dpy-14, frm-2,
cam-1, cpd-2, marc-4, R09E10.5, shn-1, Y105E8B.9, gei-4, cht-1, daf-3, ten-1, cdc-14, plr-1, tag-196, tli-1, mapk-15, unc-70, egl-46, csk-1, nhr-25, rgs-1, vab-1, ceh-20, exc-9, mab-20, sup-12
